regulation of proton loading
Homo sapiens, SynGO expert annotations, shown on human orthologs

Identifier: GO:1901546
Parent terms: under synaptic vesicle proton loading

Genes annotated directly (2):
- DMXL2 (Dmx like 2): (Intact tissue, Genetic transformation, Confocal) PMID 22875945
- SLC9A6 (solute carrier family 9 member A6): (Cultured neurons, Genetic transformation, Whole-cell patch clamp, pHluorin assay) PMID 33372133
